Disease: retinal arterial tortuosity
Species: Rattus norvegicus
Database: Rat Genome Database disease ontology annotations
Description: An artery disease characterized by pronounced tortuosity of second- and third-order retinal arteries with normal first-order arteries and venous system that has material basis in heterozygous mutation in the COL4A1 gene on chromosome 13q34.
Identifier: DOID:0111547
Synonyms: RATOR; retinal arteriolar tortuosity; RETINAL HEMORRHAGE WITH VASCULAR TORTUOSITY; tortuosity of retinal arteries
Parent terms: is a autosomal dominant disease; is a artery disease; is a retinal disease; is a Retinal Hemorrhage; is a Vascular Malformations
Evidence codes: ISO sequence orthology

Genes annotated directly (2):
- Col4a1 (collagen type IV alpha 1 chain): ISO from OMIM; ISO from ClinVar PMID:16598045
- Kat6b (lysine acetyltransferase 6B): ISO from ClinVar PMID:25741868
